Organism: Homo sapiens
Source: CellMarker 2.0
Tissue: Endocardium
Condition: normal

Marker genes (2):
- PECAM1 (platelet and endothelial cell adhesion molecule 1): experiment (PMID 35212715)
- CDH5 (cadherin 5): experiment (PMID 35212715)

Cell type: Endothelial cell, Endocardium
Cell Ontology: CL:0000115
Papers: Mapping the developing human cardiac endothelium at single cell resolution identifies MECOM as a regulator of arteriovenous gene expression. Cardiovascular research 2022 (PMID 35212715)
